# latrunculin A

Organism: Homo sapiens
Source: Harmonizome dataset CTD Gene-Chemical Interactions
Set type: chemical
Association: gene-chemical associations by manual literature curation
Measurement: association by literature curation

A bicyclic macrolide natural product consisting of a 16-membered bicyclic lactone attached to the rare 2-thiazolidinone moiety. It is obtained from the Red Sea sponge Latrunculia magnifica and from the Fiji Islands sponge Cacospongia mycofijiensis. Latrunculin A inhibits actin polymerisation, microfilament organsation and microfilament-mediated processes. (Chemical Entities of Biological Interest Ontology, CHEBI_69136)

Genes (5):
ITGB1, CDH1, PRLR, ACTB, CASP3

Link: http://ctdbase.org/detail.go?type=chem&acc=C037067
